abnormal tumor necrosis factor level
Mus musculus (genes given as human orthologs), Harmonizome dataset MGI Mouse Phenotype Associations 2023

deviation from the normal levels of a serum glycoprotein produced by activated macrophages and NK cells and involved in initiating local inflammatory responses, particularly by its action on the endothelium of local blood vessels; its actions result in increased vascular permeability and induction of expression of adhesion molecules on the endothelium (Mammalian Phenotype Ontology, MP_0008752)

Set type: phenotype
Association: gene-phenotype associations from phenotyping studies of knockout mice
Measurement: association by various assays depending on phenotype

Genes (49):
PGLYRP2, LRRC25, MAGED1, SORT1, MEP1A, NFKBIA, VDR, RELB, C3, CD14, B2M, ICAM1, CBS, NGFR, RUNX3, IL36G, CUX1, PDE4D, CHRNA7, UNC93B1, UVRAG, CPB2, CD47, CREBBP, HTRA2,
HTR2C, MERTK, IL18, ADORA2B, TBX21, SPON2, MYD88, TWIST2, GKN2, TLR3, AHR, EGR1, TREM2, TLR2, SECTM1, IL10, CEBPB, ZDHHC2, TBC1D23, NOD2, TRIM21, TLR4, IER3, ELF4
